Breast HCC-1937 BTO:0003323 HCC1937 R1-1
Homo sapiens, Enrichr library ProteomicsDB 2020

Set type: proteins with high abundance in a cell line or tissue by mass spectrometry
Resource: https://www.proteomicsdb.org/

Genes (134):
ABAT ABCA13 ABCG1 ABCG2 ABRACL ACTB ACTBL2 ACTG1 ADAT1 AGAP2 AHDC1 AKR1B1 ALDOA ANGPT1 ARHGAP39 BARD1 BAZ2B BCAS2 BCOR BID BLTP3A BRPF1 BTF3 CAPNS1 CASP14
CASZ1 CBFA2T2 CLMN COQ6 CRABP2 CSPP1 CSTB DSG1 EEF1A2 EEF1D EIF1 EIF5A EPC1 EVI5 F3 FAAP100 FBP1 FBP2 FBXO11 FCER1G FLG2 GAPDH GFUS GIPC2 GLRX3
GTF2IRD1 HPRT1 HSP90AB2P HSPB1 ITGB8 JUP KAZN KDM6A KRT1 KRT10 KRT13 KRT15 KRT16 KRT4 KRT79 KRT80 KRT9 LARP6 LATS1 LCN2 LMTK2 LSM5 LXN LYST MANSC1
MAPRE3 MBNL2 NAP1L1 NDEL1 NOL10 NPM1 NRAS NTAQ1 OLA1 PFN1 PHF12 PHF21A PLXNA2 POLI PPIC PSMA2 PSMA5 PSME1 PZP RALB RBM3 REST RGL2 RNF149 RPS2
RPS21 RPS7 RPSA RREB1 RTTN SENP6 SERPINH1 SETD1B SIK2 SNX14 SQSTM1 SREBF2 ST3GAL1 STARD13 STIP1 TATDN3 TBX3 TCHH TGM2 TNRC18 TNRC6C TPCN1 TRERF1 TRIM4 TSC1
TTC21B TUBB4A TUBB4B UBAC1 UCHL3 USP40 VTN YWHAB ZBTB2
